# miR-451

Organism: Mus musculus
Source: TargetScan Mouse
Method: predicted from conserved seed matches in 3' UTRs; 8mer sites are usually the strongest, then 7mer-m8 and 7mer-A1

Predicted targets whose best site is 7mer-1a (4):
Vapa, Fbxo33, Matr3, Gatad2b

Predicted targets whose best site is 7mer-m8 (15):
Fign, Ywhaz, Rer1, Pak4, Emsy, Mex3c, Psmd11, Cab39, Cdkn2d, Trim66, Dars2, Tbx1, Ythdf2, Cox10, Zfp644

Predicted targets whose best site is 8mer (5):
Cep55, Cirsr, Gk, Osr1, Psmb8
